Gene list: evolution
Species: Homo sapiens
Database: Harmonizome dataset GeneRIF Biological Term Annotations
Set type: biological term
Association: gene-biological term associations from literature-supported statements describing functions of genes
Measurement: association by literature curation

Genes (309):
ACE2, ACTN3, ACYP2, ADAM8, ADAMDEC1, ADGRG1, ADORA2A, ADRB2, AGER, AICDA, AKT1, ALK, ANGPT2, APLN, APOBEC3G, APOE, APOL1, APP, ASPM, ATP7A, ATP7B, ATXN3, AURKB, AUTS2, AZF1,
BCL2, BCL6, BIN3, BIRC3, BMP7, BRCA1, BRCA2, BUB1B, CA2, CACNA1F, CALCA, CALR, CCL2, CCNB1, CCND1, CCR5, CD1D, CD1E, CD44, CDC73, CDK4, CDK5RAP2, CDKN1A, CDKN2A, CDKN2B,
CDX2, CEBPA, CEBPD, CEP152, CEP89, CNGB3, COG8, CPAP, CPB2, CRYGD, CRYGN, CWC22, CXCL12, CXCR1, CXCR4, DAZ1, DCLRE1C, DDX3X, DHCR24, DHRS2, DHRS4, DLX2, DMD, DND1, DNMT3L,
DRD4, DUX4L1, E2F1, EGFR, EIF3A, ELAVL1, ELOVL4, ENAM, EPB41, ERV3-1, ERVW-1, ESR1, F13A1, F13B, FABP4, FANCG, FAS, FASN, FGF2, FHIT, FIP1L1, FLT3, FMR1, FOXL2, FOXP2,
FPR3, FUT2, GAB2, GABRA3, GADD45A, GATA1, GATA3, GLI3, GPR33, GPT, GSK3B, GSTA1, GSTM1, GSTM2, GSTP1, GSTT2, GUCY2D, GYPC, HBA2, HBB, HERC4, HERC6, HFE, HGF, HLA-B,
HLA-C, HLA-E, HOPX, HR, HSPD1, IAPP, IDH2, IFNG, IFNL3, IGF1, IGF2BP3, IGHM, IL10, IL12B, IL1RN, IL6, IMPACT, IRF3, IRF5, IRS1, IRX2-DT, JAK2, KIN, KIR3DL1, KIT,
KLRC1, KLRD1, KMT2A, KRAS, LDLR, LEP, LGALS3, LMBR1, MAPT, MBL1P, MBL2, MC1R, MCPH1, MDK, MDM2, MDM4, MECOM, MECP2, MGMT, MIR125A, MKI67, MLH1, MMP10, MRGPRX2, MSH2,
MSLNL, MTTP, MUC1, MUC2, MUC5B, MUC6, MX2, NAPSA, NAPSB, NBN, NDUFV1-DT, NEDD4, NF1, NFKB1, NLRP1, NLRP10, NME1, NOD2, NOS2, NOTCH1, NOX4, NPAS3, NPM1, NPPB, NPSR1,
NPY1R, NPY2R, NRAS, PARVA, PARVB, PARVG, PAX3, PCDH11X, PCDH11Y, PDF, PDGFB, PDGFRA, PDPN, PDX1, PEBP1, PER2, PFKM, PGR, PIPSL, POLL, PON3, POP1, PPARG, PPP1CA, PPP1R2,
PRDM16, PRDX1, PRNP, PRSS1, PTEN, PTGS2, PTN, RAD51, RBBP8, RBMY1A1, RCBTB2, RECQL4, REG3G, RHCE, RPE65, RRP36, RUNX1, RUNX3, RYR1, S100A9, S100B, SCML1, SDHA, SELENON, SF3B1,
SIGLEC11, SLA, SLC11A1, SLC11A2, SLC2A1, SLC2A4, SLC4A1, SLC6A8, SNAI1, SPAG11B, SPI1, SPINT4, SPP1, SRGAP2, SULT1E1, SUZ12, TAF1L, TARDBP, TAS2R16, TBX2, TERC, TERT, TET2, TGFB1, TGFBR1,
TGFBR2, THBS2, THBS4, TLR2, TLR4, TNF, TP53, TP63, TP73, TPO, TRIM5, TRPA1, TRPC2, TRPM7, TRPV1, TRPV6, TSC1, TSC2, TSHR, TSSK1B, TSSK2, TUBB7P, TYMS, UBA5, UBR5,
UTRN, VANGL1, VEGFA, VPS33A, VPS33B, WFDC8, XRCC4, YAP1, ZAR1
